GO term: intermembrane lipid transfer
Species: Candida parapsilosis CDC317
Database: Gene Ontology annotations
Description: The transport of lipids between membranes in which a lipid molecule is transported through an aqueous phase from the outer leaflet of a donor membrane to the outer leaflet of an acceptor membrane. This process does not require metabolic energy and can be either spontaneous or mediated by lipid transfer proteins (LTPs).
Identifier: GO:0120009
Parent terms: is a lipid transport; is a membrane organization
Child terms with annotated genes: intermembrane phospholipid transfer (1)
Aspect: biological process
Evidence codes: IEA electronic annotation

Genes annotated directly (2):
- HET1 (Het1p): acts upstream of or within, IEA
- SEC14 (phosphatidylinositol/phosphatidylcholine transfer protein): acts upstream of or within, IEA

Further genes annotated to more specific terms (1):
- CPAR2_407590 (uncharacterized protein)
